Gene set: scopoletin TTD 00010903
Species: Homo sapiens
Database: Enrichr library DSigDB
Set type: genes related to a drug: targets, kinase assay hits, perturbation signatures and literature links
Resource: http://tanlab.ucdenver.edu/DSigDB/DSigDBv1.0/

Genes (15):
ALOX15, ALOX15B, CYP1A2, ERAP1, ERAP2, GFER, GMNN, GNAI1, HSD17B10, KAT2A, KLK7, NOD2, NR0B1, RGS12, RIPK2
